Organism: Danio rerio
Source: Alliance of Genome Resources disease annotations
Evidence codes: IEA electronic annotation

Associated genes (1):
- lipt2 (lipoyl(octanoyl) transferase 2): implicated via orthology, IEA based on LIPT2 (Hsa)

Disease: neonatal severe encephalopathy with lactic acidosis and brain abnormalities
A mitochondrial metabolism disease characterized by onset at birth of progressive encephalopathy with little or no psychomotor development and brain abnormalities, including cerebral atrophy, cysts, and white matter abnormalities, associated with increased serum lactate that has material basis in compound heterozygous mutation in the LIPT2 gene on chromosome 11q13.
Identifier: DOID:0070752
Synonyms: lipoyl transferase 2 deficiency; lipoyltransferase 2 deficiency; LIPT2D; LIPT2-related condition; NELABA
Parent terms: is a autosomal recessive disease; is a mitochondrial metabolism disease; is a brain disease
